# ureter morphogenesis

Organism: Homo sapiens
Source: Gene Ontology annotations
Aspect: biological process
Evidence codes: IEA electronic annotation; ISS sequence or structural similarity

The process in which the anatomical structures of the ureter are generated and organized. The ureter is a muscular tube that transports urine from the kidney to the urinary bladder.

Genes annotated directly (2):
- BMP4 (bone morphogenetic protein 4): involved in, IEA
- SOX8 (SRY-box transcription factor 8): involved in, ISS

Identifier: GO:0072197
Parent terms: is a animal organ morphogenesis; is a tube morphogenesis; part of ureter development
